Phenotype: resistance to chemicals: decreased (nelfinavir)
Species: Saccharomyces cerevisiae S288C
Database: Saccharomyces Genome Database phenotype annotations
Parent terms: is a resistance to chemicals: decreased

Genes whose perturbation gives this phenotype (17):
- BUL2 (ubiquitin-ubiquitin ligase BUL2): null, heterozygous diploid PMID:23042933
- COG3 (Golgi transport complex subunit COG3): null, heterozygous diploid PMID:23042933
- FES1 (Hsp70 nucleotide exchange factor FES1): null, heterozygous diploid PMID:23042933
- HIP1 (histidine permease): null, heterozygous diploid PMID:23042933
- HSV2 (phosphatidylinositol-3,5-bisphosphate binding protein HSV2): null, heterozygous diploid PMID:23042933
- NOP15 (rRNA-binding ribosome biosynthesis protein NOP15): null, heterozygous diploid PMID:23042933
- NOP56 (snoRNP complex protein NOP56): null, heterozygous diploid PMID:23042933
- PSD1 (phosphatidylserine decarboxylase 1): null, heterozygous diploid PMID:23042933
- PSG1 (Psg1p): null, heterozygous diploid PMID:23042933
- QCR8 (ubiquinol--cytochrome-c reductase subunit 8): null, heterozygous diploid PMID:23042933
- RPL35A (60S ribosomal protein uL29 RPL35A): null, heterozygous diploid PMID:23042933
- RPL37A (60S ribosomal protein eL37 RPL37A): null, heterozygous diploid PMID:23042933
- RPL6A (60S ribosomal protein eL6 RPL6A): null, heterozygous diploid PMID:23042933
- RPS7A (40S ribosomal protein eS7 RPS7A): null, heterozygous diploid PMID:23042933
- SED1 (Sed1p): null, heterozygous diploid PMID:23042933
- SMC1 (cohesin subunit SMC1): null, heterozygous diploid PMID:23042933
- SSA1 (Hsp70 family ATPase SSA1): null, heterozygous diploid PMID:23042933
